# purine nucleoside bisphosphate biosynthetic process

Organism: Homo sapiens
Source: Harmonizome dataset GO Biological Process Annotations 2015
Set type: biological process

The chemical reactions and pathways resulting in the formation of a purine nucleoside bisphosphate, a compound consisting of a purine base linked to a deoxyribose or ribose sugar esterified with one phosphate group attached to each of two different hydroxyl groups on the sugar. (Gene Ontology, GO_0034033)

Genes (17):
PANK2, ACOT7, PANK1, PAPSS1, SLC26A1, COASY, PAPSS2, PPCS, ACACA, PPCDC, SLC26A2, PANK3, ACACB, SLC35B2, PANK4, SLC35B3, DCAKD

Link: http://amigo.geneontology.org/amigo/term/GO:0034033
